Organism: Homo sapiens
Source: Harmonizome dataset GeneSigDB Published Gene Signatures
Set type: PubMedID
Association: gene-PubMedID associations by PubMedID of publication reporting gene signature
Measurement: association by data aggregation

Genes (31):
ASCL1, BASP1, BLK, CBLB, CCR7, CD99, CREB5, CRYBG1, CTBP2, CTDSP2, CXCR4, CYP1B1, EGR3, FYN, GEM, HCK, IL12RB2, IL23A, INPP5F, ITGB1, KIAA0319, MED13L, NRCAM, RAB27A, RGS2,
SLC23A2, TCF3, TCF7, TP63, UST, XCL2

Gene list: 11920564-Table5a
Study: PMID:11920564
Link: http://genesigdb.org/genesigdb/signaturedetail.jsp?signatureId=11920564-Table5a
